negative regulation of peptidyl-lysine crotonylation
Mus musculus, Gene Ontology annotations

Any process that stops or reduces the rate of crotonylation of a lysine residue in a protein.

Identifier: GO:0120094
Parent terms: is a negative regulation of protein modification process; is a regulation of peptidyl-lysine crotonylation
Regulates: negatively regulates peptidyl-lysine crotonylation
Aspect: biological process
Evidence codes: IDA direct assay; ISO sequence orthology

Genes annotated directly (1):
- Cdyl (chromodomain protein, Y chromosome-like): involved in, IDA PMID:28803779; ISO
